Organism: Homo sapiens
Source: ChEA3, GTEx co-expression library
Content: the 300 genes whose expression follows the factor's most closely across GTEx samples

Co-expressed genes (300):
ZNF865, DNASE1L1, MACROD1, PCBD2, SGCA, PTGES3L, CAV3, ADSL, RPL3L, COQ7, ASB10, RNF123, TMEM143, RPP25L, ASB2, CHRNA10, PACSIN3, TADA2B, SRPK3, PROB1, KBTBD12, TRPT1, ADSS1, SMIM26, SYPL2,
GYS1, MYOZ1, TRIM52-AS1, ASB8, FYCO1, CUTC, ENDOG, C10orf71, SH3BGR, ASB16, TCEA3, SNRNP35, PGM1, ENO3, KBTBD13, DUSP29, MTLN, RAPSN, TMOD4, FHL3, DUSP28, CACNG6, ANKRD23, CHMP6, FITM1,
PYGM, MYOT, SPAG7, CACNA1S, APOBEC2, RPUSD4, CASQ1, ARAF, TRDN, SLC2A4, TXLNB, LRRC47, MIEF2, TRIM54, HIF1AN, FEM1A, AAMDC, JSRP1, MYPN, AGL, RPP14, ZC3HC1, LRRC39, CLCN1, LMOD3,
KCNA7, DCAF6, TNNI1, FAM185A, DUSP13B, ART1, TOB1-AS1, NT5C1A, ANO5, TMEM38A, TIMM44, LINC01372, PHKG1, ALPK3, HJV, MIR1-1HG, CAVIN4, RAD23A, AMPD1, PDLIM3, CACNG1, FSD2, YIPF7, NIPSNAP2, PRKCQ,
TMEM11, TMLHE, SMYD1, RBM24, TNNT1, GYG1, MAF1, CKM, PLCD4, KLHL33, PPP1R3A, ANKRD39, MRPS9, C19orf47, STAC3, CHCHD3, MYL1, PHYH, TRIM72, METTL22, VWA8, CTDNEP1, MYOM1, PLPP7, COQ8A,
LRRC20, OBSCN, GTPBP8, UBE2D4, ASB11, MYL11, USP13, PRKAB2, ATP1B4, UTP11, NMNAT1, GMPR, EHBP1L1, COQ6, SAMM50, TNNI2, LRRC2, SMTNL1, LBX1, MRPL58, EMC6, ASB15, RAF1, PGPEP1L, GNPAT,
RP9, NDUFB10, ASB14, MRPS18A, MSS51, CAND2, PERM1, TMEM186, MALSU1, POPDC3, AIMP2, TIMM17B, ACTA1, SLN, PTCD1, COX10, TWF2, CFL2, ASB12, PLEKHF1, PITX3, PRKAA2, JPH1, MRPL38, DET1,
SLC25A12, PMF1, MRPL2, CIROZ, BRF2, ZNF511, IDI2, MYOM3, RWDD2B, HIGD2A, MYLK2, RNFT1-DT, HSPB6, TNNC1, CUL4A, ACVR2B-AS1, POPDC1-AS1, ARIH2, MYO18B, DTWD2, TNNC2, PFKM, TNNT3, NRAP, ZNF106,
MEF2D, MDH2, FLII, SLC29A2, PRKAG3, KPNA4, HCCS, RASA4B, PPP2R3A, SLC25A34, MB, PRKAG1, ABCB7, UBE2G1, VHRT, FBP2, ACTN2, KLHL34, SRRD, PHTF2, CNBP, KLHL41, COX6A2, MYOZ3, USP19,
LRRC14B, CYB5R1, HEXIM2, NDUFB11, CUL5, MAMSTR, LINP1, POPDC1, VDAC3, NUBP1, TAF12-DT, RGS9BP, MYADML2, EPM2A, ZNF672, SRL, THAP11, NEXN, MRPS24, MTFMT, MAPK12, LSM10, COQ10A, LINC02308, ZNF41,
UBAC1, RTN2, NRDE2, SYNC, STBD1, CCDC28B, CAPN3, PRECSIT, FAM89B, COQ9, USO1, GAMT, SVIL, PRKAR2A, SEMA6C, FUNDC2, RYR1, C22orf39, MMADHC, FILIP1, CAP2, KLHL40, NDUFV3, PANK4, MRPL46,
TMEM38B, CHRNB1, UNC45B, STYXL2, KCNJ11, PRSS56, ENAM, TMOD1, UBE2D1, NEU3, MEMO1, CMYA5, TIMM29, IDH2, TCAP, CDNF, MRPL23-AS1, EYA4, MAFA, ATP2A1, NUDT13, MIR133A1HG, RTN4IP1, CA3, SMTNL2

Transcription factor: ZNF784 (zinc finger protein 784)
